# HNF1B (HNF1 homeobox B)

Organism: Homo sapiens
Source: ChEA3 tissue library, brain
Content: genes co-expressed with the factor in samples of this tissue

Co-expressed genes (300):
ABC9-43961700F1.1, TSPY8, CTD-2583A14.1, ZNF705B, FHIP1A, RP11-113I24.1, OR2L8, RP11-17G11.1, SUOX, AC011513.3, CTC-518B2.8, Z97634.3, RP11-298A10.1, KAT7, HDC, APOOL, SFN, CICP5, KLLN, PAN3, TAS2R42, SAG, ZSCAN4, ACSM2A, GPRC5A,
FOXN1, MTND6P4, RP11-385J1.3, PTBP2, SPMIP7, NMD3, DPPA4, RNF125, NABP1, AKR1B1P2, AC109829.1, CALM2P2, G6PC1, RUNX3, PTGIR, ADNP, AMD1P4, DHX33, SENP7, MYEOV, KLRK1, C19orf33, LAMB3, CDKL1, RBMS2P1,
RP11-697E2.9, AC006509.7, ATP8B3, PGBD4, CHST5, KCNG4, MTCO2P12, GRAMD4P3, KRT8P18, EIF2S3, EMP2, UBE2G1, DNMT3A, SPATA31E3P, TNFAIP8, ARRDC3, MDM4, PDK1, SNRPGP15, RP11-1217F2.17, KNTC1, PDCL3P4, LCMT2, SCML4, C9orf78,
PTPN7, TRA2A, NKX2-8, SH3BP2, NAALAD2, GLIPR1L2, AZIN1, KRT18P44, SRIP2, TTC22, PCDHGA1, B4GALT1, MTNR1A, CIROZ, ARL17A, MTCYBP11, PGBD4P8, OR3A5P, CCNB3P1, RP11-560L11.1, REXO1L8P, ZNF333, CTD-2062F14.2, RDH16, PARD6B,
RP11-269G24.7, KRT7, CHP1, OACYLP, HCAR1, SULT1C5P, NLRP12, HAS3, THAP6, RP5-1000K24.2, FBXO48, NEMF, OR11K1P, MST1R, SEC14L6, CLLU1, MTND6P19, RP11-629P16.1, RP11-10O17.1, CTD-2192J16.17, PDE6A, SACK1F, HSP90AB1, AC008565.1, ANKLE1,
RAD52, RP11-950K24.2, GGT6, TRIM38, CSNK1A1, ASB4, UQCC1, CTB-180A7.8, ITGAX, AP5S1, RP1-296G17.3, CA5A, AREG, FCAR, CPN2, NANOG, RP11-386I23.1, RP11-757C15.4, ARHGAP15, ANKRD10, VPS4B, TAAR9, NEBL, HNRNPA1P54, MTND1P23,
ABC7-42418200C9.1, NCMAP, ZNF93, OLA1P3, SCUBE3, MIDEAS, CRACR2A, RP11-668G10.2, RP11-673C5.1, TAF7, LRRC37BP1, ABCC3, RP11-358L22.2, UGCG, AC000081.2, TNFRSF9, C3orf62, NCKAP1L, TECRL, RP11-526A4.1, RP11-90P5.1, CYP2B7P, ASS1P9, RP11-739N20.3, NF1P2,
AICDA, AC005786.3, KRT80, CRX, F2RL3, RP1-190J20.2, AKR1B1P1, PIGR, ZNF587, C4BPB, GARIN3, LILRA2, RP11-726G1.1, TLCD2, RP11-15G8.1, AL356289.1, MIER1, PPIEL, ICAM1, PYGL, GDAP1, FAM227A, ZNF776, CCNC, TMEM236,
GSDMA, RGPD5, ADGRE2, DNAJB7, BNIP3P27, FBXO27, LINC02898, STIL, POLR1C, CTD-2583A14.11, ZNF527, MTCO2P22, TXLNA, MT1B, TRIML2, TNRC6B, RGPD1, ACSF3, RP11-631M6.2, GUSB, CIAO2AP1, GCM1, TOR1AIP2, GFI1B, ERO1A,
PABPC1P11, MYF6, TCAF2, CASP2, CH17-472G23.2, TNFSF14, PRRG4, NAA25, GPATCH2, ZYG11A, RPS2P45, DNASE1L3, GLYATL1P2, NECTIN4, TRIM72, AC073065.3, EIF1AD, PCDHA9, SLC35D4, XAGE5, ALPK1, ZNF432, BOLA2P2, ARID4A, MEI1,
SENP5, GSTO2, STPG1, SPMIP5, HMGB1P20, ZNF835, XDH, ZNF121, SLC5A1, FXNP2, POU2F3, SSH1, AC008072.1, C5AR2, SLC6A14, LAMC2, LRTM1, CLEC4C, KRTAP2-3, FUT1, PSME1, DUOX2, CNOT9, HTRA4, PLAC8,
ANKRD44, RP11-123C21.2, FGF9, HSD17B2, ABCA9, RP11-972P1.8, THRAP3, CCT5P1, SKA1, RP11-84A14.6, RP11-579O24.1, DAAM1, RFC4, KLRD1, TLK1, SLC25A45, MICB, DNAJB13, RP11-307A17.2, STAU2, SSR1, MTPAP, GCNT3, IYD, DNAJC16
